# Riddle syndrome

Organism: Danio rerio
Source: Alliance of Genome Resources disease annotations
Evidence codes: IEA electronic annotation

A syndrome that is characterized by increased radiosensitivity, immunodeficiency, mild motor control and learning difficulties, facial dysmorphism, and short stature, and that has material basis in homozygous or compound heterozygous mutation in the ring finger protein 168 (RNF168) gene on chromosome 3q29.

Associated genes (1):
- rnf168 (ring finger protein 168): implicated via orthology, IEA based on RNF168 (Hsa), Rnf168 (Mmu)

Identifier: DOID:0090113
Synonyms: radiosensitivity-immunodeficiency-dysmorphic features-learning difficulties syndrome; RIDL; RNF168 deficiency; RNF168-related condition
Parent terms: is a autosomal recessive disease; is a syndrome; is a primary immunodeficiency disease; is a learning disability; is a Craniofacial Abnormalities
